Numida meleagris: curated Gene Ontology annotations
Source: UniProt-GOA
Evidence codes: ISS sequence or structural similarity

angiogenesis (biological process, GO:0001525)
- IL8 (C-X-C motif chemokine): involved in, ISS (occurs in chorioallantoic membrane)

lymphocyte chemotaxis (biological process, GO:0048247)
- IL8: involved in, ISS (occurs in chorioallantoic membrane)

macrophage chemotaxis (biological process, GO:0048246)
- IL8: involved in, ISS (occurs in chorioallantoic membrane)

monocyte chemotaxis (biological process, GO:0002548)
- IL8: involved in, ISS (occurs in chorioallantoic membrane)

myofibroblast differentiation (biological process, GO:0036446)
- IL8: involved in, ISS

negative regulation of fibroblast proliferation (biological process, GO:0048147)
- IL8: involved in, ISS

positive regulation of gene expression (biological process, GO:0010628)
- IL8: involved in, ISS (has input UniProtKB:F1NJ08; occurs in fibroblast; has input UniProtKB:P08023; occurs in fibroblast)

response to cold (biological process, GO:0009409)
- hsp70 (Heat shock protein): involved in, ISS

response to heat (biological process, GO:0009408)
- hsp70: involved in, ISS

wound healing (biological process, GO:0042060)
- IL8: involved in, ISS

extracellular region (cellular component, GO:0005576)
- PRL (Prolactin): located in, ISS

mitochondrial inner membrane (cellular component, GO:0005743)
- MT-CYB (Cytochrome b): located in, ISS
